microRNA set: MRPS11
Species: Homo sapiens
Database: miEAA, NPInter mature

microRNAs (7):
- hsa-miR-149-3p
- hsa-miR-15b-5p
- hsa-miR-198
- hsa-miR-30b-3p
- hsa-miR-3202
- hsa-miR-515-3p
- hsa-miR-519e-3p
